Organism: Homo sapiens
Source: miEAA, MNDR precursor

microRNAs (1):
hsa-mir-221

microRNA set: Carcinoma prostate
